Organism: Homo sapiens
Source: miEAA, miRTarBase mature

microRNAs (7):
- hsa-miR-199a-5p
- hsa-miR-33a-5p
- hsa-miR-33b-5p
- hsa-miR-4659a-3p
- hsa-miR-4659b-3p
- hsa-miR-638
- hsa-miR-6875-3p

microRNA set: OSCP1
